Transcription factor: Hoxa11 (homeobox A11)
Species: Mus musculus
Database: TFLink, small-scale evidence

Targets (2):
- Ctsl (cathepsin L): inferred by curator [TRED]; PMID 17202159
- Myod1 (myogenic differentiation 1): inferred by curator [TRRUST]; PMID 14706073, 29087512
